Organism: Homo sapiens
Source: ChEA3 tissue library, ovary
Content: genes co-expressed with the factor in samples of this tissue

Co-expressed genes (300):
ABCE1, EXOSC9, MTRF1L, DDX1, BAG2, CDC7, SEPTIN10, NETO2, FEZ2, SNAPC1, PTPN11, INTS12, CLIC4, C9orf40, CRY1, MYBL1, CENPA, CFL2, TSR1, UTP15, FAM86JP, HAUS2, AP1AR, FABP7, PDSS1,
B4GALT6, DDX18, INPP4B, PSME3, DIS3, ATXN1L, PSMC3IP, ENDOU, RPSAP41, EIF5B, RP11-501C14.7, UGT1A11P, SLC35G1, IPO5, RABEP1, SPDL1, NAE1, FUBP3, UBE2G1, FABP5P7, NIFK, FBXO5, RAB3GAP1, CSTF2T, DIAPH3,
CTPS1, CENPU, GTF2H3, CCNH, CCDC43, EXT1, SMIM10, LIMA1, NT5E, GCSAM, EXO1, SHCBP1, LTV1, ZC3H7A, IGF2BP2, ERLIN1, CCDC88A, INCA1, PPP2CA, TTL, ANLN, CDC6, PPP6C, BDNF, PSPC1,
STRIP2, CPEB1, DNAJC25, RP11-408P14.1, RANBP6, SCRN1, RUMY3, NCBP1, UTP4, KIF23, AP1G1, E2F7, DCUN1D5, METTL4, IKBIP, NCR3LG1, MRPS9, RHOBTB3, BZW1P2, HSP90AA1, CDC27, AP3M1, DDX46, EIF5A2, GDAP1,
PGBD1, TTK, RELCH, LUZP1, KIF14, SLC36A4, KPNA3, CTNNAL1, ELOVL2, SKA3, TMED7-TICAM2, PLAC8L1, BRCC3P1, IL18, C8orf88, SRP72, PRMT9, TMEM40, NAF1, TXLNG, DYNC1LI2, CCDC112, POLE2, DNAJC7, VAMP7,
EXOG, SMG8, POLR3G, NIP7, SYNCRIP, CLSPN, SLC7A6, UBQLN1, UTP20, LINC03124, WDHD1, RP11-365F18.6, TSTD3P, ARHGAP11A, PRPS1P2, KTN1, ASPH, BUB1, NSF, PARP2, FKTN, CORO1C, WDR76, MTFR1, SKA2,
ERCC6L, SMIM13, SLC25A3, AFG2B, DPY19L1, UTP18, GTPBP4, TPX2, AC124944.4, ESD, ETF1, METAP1, GLMN, DPH5, TAF5, SPATA9, PRPS1, RANP1, TOR1B, SUPT16H, RAB23, CCNA2, WDR36, CDV3, GGH,
NDUFAF2, UIMC1, HOMER1, PIGW, RP11-281O15.7, RNGTT, BBS7, NDC80, METAP1D, XXBAC-B33L19.15, CMTR2, ALX1, SLC16A1, CHD1, DNMBP, KIF18A, NIN, PSMD12, XPA, AC010547.9, IPO7, PRDM4, C18orf54, NRDC, BCL2L2-PABPN1,
TMEM126B, POLR2C, C10orf88, HAUS6, PNN, FRMD6, GBE1, DDIAS, BMS1, RFXAP, NUF2, ANXA5, AC108463.2, ADPGK, TCP1, STIL, SRPK1, HSPA4, USP12, CHORDC1, AC079753.5, KIF21A, NSFP1, POGLUT3, XRCC4,
NCAPG, AHCTF1, EIF2S2P3, STK26, TAF9, NLN, FAM217A, CCDC93, TFPI2, GPR176, DDAH1, PAPOLA, SNX18P7, NUP93, PDE6D, AP000619.5, NBPF8, SMCO2, GSPT1, RP11-529K1.3, EIF2S1, ATAD2, DDX42, PLAC8, C1QL3,
TIGD2, PRIM1, GSTCD, FBXO30, DDX21, GPATCH11, DISP1, PPP3CC, PAFAH1B1, HNRNPK, MICU3, CDC25C, GPR3, EIF3J, COPS3, USP10, PPP2R5E, KPNA2, FNDC8, DDX20, OSBPL6, UAP1, NOC3L, CEP135, ALKBH8,
CBX1, SMURF2P1, CRK, PSME3IP1, EZH2, DCTD, MPRIP, KPNB1, NUP54, OBI1, CKAP2, SMC3, RAD18, SPMIP4, CNTF, DNAJC25-GNG10, PYGL, SPAG9, SLC25A17, SGPP1, VDAC1, DBF4, MGME1, RFLNB, SAAL1

Transcription factor: ZNF23 (zinc finger protein 23)
